Organism: Homo sapiens
Source: Gene Ontology annotations
Aspect: biological process
Evidence codes: IDA direct assay; IEA electronic annotation; IGI genetic interaction; ISS sequence or structural similarity

Genes annotated directly (2):
- GSK3A (glycogen synthase kinase 3 alpha): involved in, ISS; IEA
- MIR1-1 (microRNA 1-1): involved in, IDA (part of regulation of cardiac muscle contraction; part of regulation of release of sequestered calcium ion into cytosol by sarcoplasmic reticulum) PMID:19131648

Complexes and other annotated entities (1):
- Amyloid-beta protein 42 complex: involved in, IGI with ADRB2 PMID:20395454

GO term: positive regulation of adenylate cyclase-activating adrenergic receptor signaling pathway
Any process that activates or increases the frequency, rate or extent of the adenylate cyclase-activating adrenergic receptor protein signaling pathway. An adrenergic receptor signaling pathway is the series of molecular signals generated as a consequence of an adrenergic receptor binding to one of its physiological ligands.
Identifier: GO:0071879
Synonyms: positive regulation of adrenergic receptor signalling pathway
Parent terms: is a positive regulation of G protein-coupled receptor signaling pathway
Regulates: positively regulates adrenergic receptor signaling pathway
